GO term: specification of loop of Henle identity
Species: Canis lupus familiaris
Database: Gene Ontology annotations
Description: The process in which the loop of Henle of the kidney nephron acquires its identity.
Identifier: GO:0072086
Synonyms: specification of intermediate tubule identity
Parent terms: is a specification of nephron tubule identity; part of loop of Henle development
Aspect: biological process
Evidence codes: IEA electronic annotation

Genes annotated directly (2):
- IRX3 (iroquois homeobox 3): involved in, IEA
- HES5 (hes family bHLH transcription factor 5): involved in, IEA
